sterol homeostasis
Homo sapiens, Harmonizome dataset GO Biological Process Annotations 2023

Any process involved in the maintenance of an internal steady state of sterol within an organism or cell. (Gene Ontology, GO_0055092)

Link: http://amigo.geneontology.org/amigo/term/GO_0055092
Set type: biological process
Association: gene-biological process associations from curated gene annotations
Measurement: association by literature curation

Genes (74):
- ABCA1 (ATP binding cassette subfamily A member 1)
- ABCA2 (ATP binding cassette subfamily A member 2)
- ABCA5 (ATP binding cassette subfamily A member 5)
- ABCB11 (ATP binding cassette subfamily B member 11)
- ABCD1 (ATP binding cassette subfamily D member 1)
- ABCG1 (ATP binding cassette subfamily G member 1)
- ABCG4 (ATP binding cassette subfamily G member 4)
- ABCG5 (ATP binding cassette subfamily G member 5)
- ABCG8 (ATP binding cassette subfamily G member 8)
- ACSM1 (acyl-CoA synthetase medium chain family member 1)
- ACSM3 (acyl-CoA synthetase medium chain family member 3)
- AKR1C1 (aldo-keto reductase family 1 member C1)
- ANGPTL3 (angiopoietin like 3)
- APOA1 (apolipoprotein A1)
- APOA2 (apolipoprotein A2)
- APOA4 (apolipoprotein A4)
- APOA5 (apolipoprotein A5)
- APOB (apolipoprotein B)
- APOC2 (apolipoprotein C2)
- APOC3 (apolipoprotein C3)
- APOE (apolipoprotein E)
- APOM (apolipoprotein M)
- CAV1 (caveolin 1)
- CAV3 (caveolin 3)
- CD24 (CD24 molecule)
- CES1 (carboxylesterase 1)
- CETP (cholesteryl ester transfer protein)
- CNBP (CCHC-type zinc finger nucleic acid binding protein)
- CYP39A1 (cytochrome P450 family 39 subfamily A member 1)
- CYP7A1 (cytochrome P450 family 7 subfamily A member 1)
- CYP7B1 (cytochrome P450 family 7 subfamily B member 1)
- DGAT2 (diacylglycerol O-acyltransferase 2)
- DISP3 (dispatched RND transporter family member 3)
- EHD1 (EH domain containing 1)
- EPHX2 (epoxide hydrolase 2)
- FABP3 (fatty acid binding protein 3)
- FGFR4 (fibroblast growth factor receptor 4)
- GPIHBP1 (glycosylphosphatidylinositol anchored high density lipoprotein binding protein 1)
- GRAMD1B (GRAM domain containing 1B)
- HDAC9 (histone deacetylase 9)
- HNF4A (hepatocyte nuclear factor 4 alpha)
- IL18 (interleukin 18)
- INSIG1 (insulin induced gene 1)
- LAMTOR1 (late endosomal/lysosomal adaptor, MAPK and MTOR activator 1)
- LCAT (lecithin-cholesterol acyltransferase)
- LCP1 (lymphocyte cytosolic protein 1)
- LDLR (low density lipoprotein receptor)
- LDLRAP1 (low density lipoprotein receptor adaptor protein 1)
- LIMA1 (LIM domain and actin binding 1)
- LIPC (lipase C, hepatic type)
- LIPG (lipase G, endothelial type)
- LRP5 (LDL receptor related protein 5)
- MALL (mal, T cell differentiation protein like)
- MINAR2 (membrane integral NOTCH2 associated receptor 2)
- MTTP (microsomal triglyceride transfer protein)
- NPC1 (NPC intracellular cholesterol transporter 1)
- NPC1L1 (NPC1 like intracellular cholesterol transporter 1)
- NPC2 (NPC intracellular cholesterol transporter 2)
- NR1D1 (nuclear receptor subfamily 1 group D member 1)
- NR1H2 (nuclear receptor subfamily 1 group H member 2)
- NR1H3 (nuclear receptor subfamily 1 group H member 3)
- PCSK9 (proprotein convertase subtilisin/kexin type 9)
- PLA2G10 (phospholipase A2 group X)
- PLA2G12B (phospholipase A2 group XIIB)
- RALY (RALY heterogeneous nuclear ribonucleoprotein)
- RORA (RAR related orphan receptor A)
- SCARB1 (scavenger receptor class B member 1)
- SIRT1 (sirtuin 1)
- SOAT1 (sterol O-acyltransferase 1)
- SOAT2 (sterol O-acyltransferase 2)
- TMEM97 (transmembrane protein 97)
- TSKU (tsukushi, small leucine rich proteoglycan)
- TTC39B (tetratricopeptide repeat domain 39B)
- XBP1 (X-box binding protein 1)
